Organism: Homo sapiens
Source: Harmonizome dataset DGIdb Drug Targets 2026
Set type: drug
Association: protein-drug associations by data aggregation and curation
Measurement: association by data aggregation

Genes (117):
ARHGEF10, EIF4EBP1, NFE2, FZD3, PDCD4, EPHA5, EIF4E2, SPARC, DSCAM, MAD1L1, TIGD1, LIG3, TRIM5, FGD4, TANC1, AFG2A, EPHA6, SPIDR, STMN1, MISP, TUBA3D, ETS2, TLE3, EMSY, MYB,
ABCC10, NRG3, PGP, ACSS2, ERCC2, FCGR2A, ASS1, CBR3, MAP3K1, GSTT1, SLCO1B3, FNTB, MLH1, MSH6, ERCC1, CYP17A1, SOD2, RAD51C, POR, TUBB3, TUBB2A, NAT2, TUBB1, TUBA3E, TUBA1B,
TUBA3C, TUBB2B, TUBA1C, TUBA4A, TUBB8, TUBB4A, TUBB6, TUBA1A, TUBB4B, TUBB, NOP2, LIF, FOS, RRM1, ABCC2, GSTM1, FASN, E2F1, SLC29A1, GGT1, CDKN2A, ABCC3, EDNRB, NR1I2, CDKN1A,
PTEN, BIRC5, CYP2E1, CYP1A1, RB1, DDIT3, BCL2, NRG1, CASP3, PIK3CA, MMP2, RAF1, ROS1, CHEK1, IL2RA, SLCO1B1, SYK, VEGFA, ATM, GSTP1, CYP3A5, ABCC1, HLA-DRB1, ABCB1, ABCG2,
CXCL8, HRAS, AURKA, BRCA1, FGFR1, BDNF, CDK2, KRAS, TP53, JAK2, PIK3CG, ERBB2, TOP2A, EGFR, CYP2D6, GMNN, AR

Set: PACLITAXEL PROTEIN-BOUND
Link: https://dgidb.org/results?searchType=drug&searchTerms=PACLITAXEL PROTEIN-BOUND
